Organism: Caenorhabditis elegans
Source: WormEnrichr library GO Biological Process AutoRIF Predicted zscore
Set type: genes predicted for the term from their co-expression with genes already linked to it

Genes (200):
aat-5, abts-3, acy-2, aex-3, aexr-3, amt-3, apt-9, arcp-1, arrd-17, avr-14, bug-1, C03H5.6, C26D10.6, cab-1, cah-2, cah-6, cal-4, camt-1, ccb-1, cdka-1, cest-19, cha-1, cho-1, ckr-1, ckr-2,
clh-2, clip-1, cmk-1, cpna-5, daf-37, daf-5, dgk-1, dgk-3, dgk-5, DH11.5, dmsr-1, dmsr-8, dop-1, dop-2, dop-5, drn-1, dyn-1, eat-4, egl-2, egl-21, egl-8, exp-2, F10E7.9, F19C6.3, F20A1.4,
F20D6.8, F21D12.3, F25E5.16, F28E10.1, F32B5.7, F54C9.7, F54G2.1, flp-1, flp-9, fmil-1, frm-3, frm-8, frpr-9, gar-1, gar-2, gbb-1, gbb-2, glb-24, glb-25, glc-3, glr-5, gpa-7, gpcp-1, H01G02.3, H10E21.5,
hif-1, ida-1, ilcr-1, inx-1, jip-1, jnk-1, jph-1, K05F1.6, kcc-2, kcnl-1, kin-1, kin-2, klp-4, kvs-3, lec-3, lev-10, lgc-39, lgc-46, lgc-56, lgc-58, lge-1, lim-9, madd-4, marc-5, mec-1,
mfsd-6, mgl-3, mpz-1, nca-2, ncx-4, nep-11, nep-21, nep-26, nhr-1, nlp-13, nlp-14, nlp-18, nlp-8, npr-16, npr-18, npr-2, npr-3, npr-7, nrsn-1, nrx-1, nssp-70, olrn-1, pde-1, pde-3, pde-4,
pdf-1, pdfr-1, pghm-1, pitp-1, plc-1, pll-1, prhg-1, ptl-1, qui-1, rab-3, rbf-1, rga-6, rgs-6, rhgf-1, rimb-1, rpy-1, sad-1, sbt-1, seb-3, shl-1, shw-1, sipa-1, slo-1, slo-2, snt-1,
snt-3, snt-4, sol-1, srsy-2, ssr-2, sue-1, sul-2, syd-1, T12A7.2, T28D6.4, T28D6.5, tag-180, tax-6, tbc-16, tbc-8, tmc-1, tom-1, tpa-1, trk-1, trp-2, twk-17, twk-2, tyra-3, ubc-17, unc-1,
unc-10, unc-103, unc-104, unc-13, unc-14, unc-17, unc-18, unc-2, unc-25, unc-36, unc-41, unc-43, unc-58, unc-64, unc-7, unc-77, unc-79, unc-80, unc-9, VM106R.1, W05H12.1, Y54G2A.26, ZC581.9, zig-5, ZK265.7

Set: male mating behavior (GO:0060179)
